# cellular pigment accumulation (GO:0043482)

Organism: Mus musculus
Source: miEAA, GO Annotations indirect mature

microRNAs (3):
mmu-miR-223-3p mmu-miR-340-5p mmu-miR-362-5p
